xenobiotic detoxification by transmembrane export across the plasma membrane
Candida albicans SC5314, Gene Ontology annotations

A process that reduces or removes the toxicity of a xenobiotic by exporting it outside the cell.

Identifier: GO:1990961
Parent terms: is a xenobiotic export from cell; is a export across plasma membrane; part of detoxification
Aspect: biological process
Evidence codes: IBA biological aspect of ancestor; IDA direct assay; IEA electronic annotation; IMP mutant phenotype; ISS sequence or structural similarity

Genes annotated directly (39):
- MDR1 (Mdr1p): acts upstream of or within, IDA PMID:11568478; IMP PMID:7726508; IDA PMID:8031026; ISS PMID:9046086; 1 more | involved in, IBA
- NAG3 (Nag3p): acts upstream of or within, ISS PMID:19055746
- NAG4 (Nag4p): acts upstream of or within, ISS PMID:19055746
- CAALFM_C101750WA (uncharacterized protein): acts upstream of or within, ISS PMID:19055746
- CAALFM_CR01340WA (uncharacterized protein): acts upstream of or within, ISS PMID:19055746
- FCY2 (Fcy2p): acts upstream of or within, ISS PMID:15504867
- CAALFM_C109210CA (basic amino acid transporter): acts upstream of or within, ISS PMID:19055746
- QDR1 (multidrug transporter): acts upstream of or within, ISS PMID:19055746
- CAALFM_C303070WA (uncharacterized protein): acts upstream of or within, ISS PMID:19055746
- CDR4 (Cdr4p): acts upstream of or within, IMP PMID:9756759; IEA
- HOL2: acts upstream of or within, ISS PMID:19055746
- TPO3 (spermine transporter): acts upstream of or within, ISS PMID:19055746
- CAALFM_C403700WA (uncharacterized protein): acts upstream of or within, ISS PMID:19055746
- CDR2 (Cdr2p): acts upstream of or within, IMP PMID:9756759; IEA
- QDR2 (Qdr2p): acts upstream of or within, ISS PMID:19055746
- CAALFM_CR04620CA (uncharacterized protein): acts upstream of or within, ISS PMID:19055746
- HOL4 (Hol4p): acts upstream of or within, ISS PMID:19055746
- CAALFM_CR09830WA (uncharacterized protein): acts upstream of or within, ISS PMID:19055746
- CDR1 (ATP-binding cassette multidrug transporter): acts upstream of or within, IMP PMID:9756759; IMP PMID:8891134; IDA PMID:15486081; IDA PMID:11709310
- FLU1 (Flu1p): acts upstream of or within, IMP PMID:11065353; ISS PMID:19055746
- CAALFM_C109220WA (uncharacterized protein): acts upstream of or within, ISS PMID:19055746
- CAALFM_C406140CA (uncharacterized protein): acts upstream of or within, ISS PMID:19055746
- CAALFM_C110200CA (uncharacterized protein): acts upstream of or within, ISS PMID:19055746
- CAALFM_C110710CA (uncharacterized protein): acts upstream of or within, ISS PMID:19055746
- QDR3 (Qdr3p): acts upstream of or within, ISS PMID:19055746
- MLT1 (Mlt1p): acts upstream of or within, IMP PMID:30696744
- CAALFM_C202570WA (uncharacterized protein): acts upstream of or within, ISS PMID:19055746
- CAALFM_C303440CA (uncharacterized protein): acts upstream of or within, ISS PMID:19055746
- CAALFM_C503940CA (uncharacterized protein): acts upstream of or within, ISS PMID:19055746
- CAALFM_CR09390CA (uncharacterized protein): acts upstream of or within, ISS PMID:19055746
- CAALFM_C601870CA (uncharacterized protein): acts upstream of or within, ISS PMID:19055746
- TPO2 (Tpo2p): acts upstream of or within, ISS PMID:19055746
- CNT (Cntp): acts upstream of or within, IMP PMID:17604452
- CDR3 (Cdr3p): acts upstream of or within, IMP PMID:9756759
- CAALFM_C601400WA (uncharacterized protein): acts upstream of or within, ISS PMID:19055746
- FCY21 (purine-cytosine permease): acts upstream of or within, IMP PMID:17604452
- CAALFM_C601520WA (uncharacterized protein): acts upstream of or within, ISS PMID:19055746
- TPO4 (Tpo4p): acts upstream of or within, ISS PMID:19055746
- SGE1 (Sge1p): acts upstream of or within, ISS PMID:19055746

Genes annotated directly: acts upstream of or within, IEA (5):
- CAALFM_C100830WA (uncharacterized protein)
- CAALFM_C703590CA (uncharacterized protein)
- CAALFM_CR10640WA (uncharacterized protein)
- CAALFM_C200540WA (uncharacterized protein)
- CDR11 (Cdr11p)
